Organism: Escherichia coli K-12
Source: Gene Ontology annotations
Aspect: molecular function
Evidence codes: IDA direct assay; IEA electronic annotation

Genes annotated directly (1):
- aas (fused 2-acylglycerophospho-ethanolamine acyltransferase/acyl-acyl carrier protein synthetase): enables, IDA PMID:378999; IEA

GO term: acyl-[acyl-carrier-protein]-phospholipid O-acyltransferase activity
Catalysis of the reaction: acyl-[acyl-carrier protein] + O-(2-acyl-sn-glycero-3-phospho)ethanolamine = [acyl-carrier protein] + O-(1-beta-acyl-2-acyl-sn-glycero-3-phospho)ethanolamine.
Identifier: GO:0008779
Synonyms: acyl-[acyl-carrier protein]-phospholipid O-acyltransferase activity; acyl-ACP-phospholipid O-acyltransferase activity
Parent terms: is a acyltransferase activity, transferring groups other than amino-acyl groups
